Organism: Homo sapiens
Source: Harmonizome dataset GO Biological Process Annotations 2015
Set type: biological process

Genes (104):
KIF14, KIF13A, AP3M1, UBB, BICD1, PAFAH1B1, KIF3B, NDE1, NDEL1, KIF5A, KIF3C, IFT70A, FYCO1, CLN3, RHOT1, UGT8, MAP1B, ARHGAP21, HAP1, AP3M2, AP3S2, APBA1, WDR19, KIF3A, SOD1,
RAB6A, IFT20, LRPPRC, TUBA1A, IFT140, SSX2IP, KIF5C, RAB1A, IFT27, KIF4A, KIF1A, IFT122, MYO10, DCTN1, APP, DYNC2H1, SNAPIN, MAPT, PEX14, NEFL, RHOT2, HIF1A, RPGR, BLOC1S4, CDC42,
NEFM, KIF1B, IFT70B, BLOC1S3, BLOC1S5, IFT54, BLOC1S6, BLOC1S1, PCM1, KLC1, HTT, AP3B2, IFT56, IFT43, AP3B1, IFT74, DYNC1I1, DTNBP1, KIF1C, BLOC1S2, KIFAP3, MAP2K1, KIF5B, CNTNAP1, IFT81,
WDR35, IFT52, ARL3, AP3S1, TUBB, CEP131, IFT57, TUBA1B, COPG1, PRKCZ, IFT46, OPA1, BBS12, UXT, NME7, BICD2, UCHL1, LCA5, TTC21B, SSNA1, AP3D1, RASGRP1, SPG7, KLC3, CILK1,
KLC2, MAP1S, MGARP, TUBA1C

Set: cytoskeleton-dependent intracellular transport
The directed movement of substances along cytoskeletal elements such as microfilaments or microtubules within a cell. (Gene Ontology, GO_0030705)
Link: http://amigo.geneontology.org/amigo/term/GO:0030705
